THAP7 (THAP domain containing 7)
Homo sapiens, ChEA3 tissue library, all tissues

Content: genes co-expressed with the factor in samples of this tissue

Co-expressed genes (300):
YDJC, DGCR6L, JMJD8, CDT1, AURKAIP1, MLST8, CYC1, MRPS12, SLC33A2, TRMT2A, ADRM1, RRP7A, POLD2, PKMYT1, NAXE, RANBP1, CDC45, SLC25A1, CTU2, METTL26, DUS1L, NDUFB10, MCRIP2, MIF, PPP1R35,
GADD45GIP1, GPAA1, DCXR, NDUFS8, STRA13, SLC25A10, SIVA1, DDX54, LSM4, DDX56, HSPBP1, DNPH1, RRP1, WDR18, RBM42, POLR2E, MRPS34, SRM, COMTD1, P2RY11, RUVBL2, NAA10, SPATA2L, MRPL28, MRPL12,
CHCHD2, SSNA1, JOSD2, FAM174C, RECQL4, ECI1, CLPP, PRELID1, SNRPB, TMUB1, NDUFS6, CHCHD10, TBL3, YIF1B, SDF2L1, MRPL41, TRMT61A, RPUSD1, DOHH, RPL18, TUFM, GPS1, MRPL4, PSMA7, IFRD2,
NME2, PUSL1, PSMD8, EIF3G, APRT, TBX1, GALK1, MBD3, NOC4L, RPL27, MZT2B, HMX1, MTX1, NDUFV1, TK1, HGS, EDF1, NUDT22, TIGD5, PWP2, TMEM250, ZDHHC12, MRPL37, ZNF580, UFD1,
SGTA, RABAC1, SLX1A, GFER, NME3, MDH2, TMEM161A, PRR7, RNASEH2C, NENF, SCAND1, TRAP1, PAQR4, STUB1, DNAJC9, MRPL55, JTB, LONP1, GRWD1, HSF1, TRIP6, ZNHIT2, RNF40, ANTKMT, HAGHL,
E2F1, UFSP1, SCAMP3, FZR1, NAPRT, ISL2, RPL10, NOC2L, SLC25A11, CHLSN, ARMC6, GUK1, ARL6IP4, DDT, SPSB2, TEDC2, RCE1, TAF10, GET4, HSD17B10, BCAT2, SAMD11, COMT, AUP1, ZNF593,
MPG, ARFRP1, PDCD6, FASTK, WDR24, CCDC106, PTGES2, HMG20B, POLD1, NLE1, MRPL24, TRABD, DYNC2I2, ARF5, HACL2, SPOUT1, FARSA, LZTR1, RNF126, RPS5, C1QBP, UQCC3, NR2C2AP, UQCRFS1, MRPL38,
BBLN, TSSC4, ALG3, MRPS24, KAZALD1, UBL7, UBL4A, BLVRB, TOMM40, RPS10, RPL8, PSENEN, DCUN1D5, TUBG1, LRRC14, RPUSD3, E4F1, ATAD3A, H2AX, ZMYND19, ISYNA1, ARRDC1, RPS19BP1, ELP5, CCDC124,
NTMT1, THOP1, ZBTB45, CDC34, NUDC, ISOC2, AMDHD2, LRRC24, TYMS, PDF, AKT1S1, ZNF446, ELAC2, RRP9, PHB1, CCDC85B, SNRPA, PGP, SDHAF1, ZNF646, SF3A2, DUS3L, MAF1, ARHGDIA, MCM5,
LRWD1, ZNF324, SSBP4, NUBP2, LRRC61, GPX4, SLBP, OXLD1, NELFB, TRMT1, WDR46, MED16, OAZ1, EIF5A, EBNA1BP2, CSNK2B, GATD3, MRPL11, RTEL1-TNFRSF6B, CSNK1D, CDC37, HCFC1R1, CD320, HDHD5, MRPS2,
TLCD1, GCAT, MLF2, NT5C, UBE2S, MRPL2, MCM7, THEM6, DHX30, LRFN4, DDX49, YIF1A, MRPL54, ACP4, RALY, EEF1D, FASTKD4, MCAT, DDX39A, NUDT16L1, ZNF296, TRMU, RFXANK, SCYL1, RAB26,
AK2, TAF6L, CDKN2A, ARMC7, WFIKKN1, SNRPD3, TCF19, PHF19, RPS15, PPP1CA, POLR3H, CLN6, SF3B4, SNAPC2, ADISSP, RNPS1, COPE, COX5A, IMPDH1, DNASE1L2, KLHDC3, TARBP2, PPAN, SLC39A1, ZNF687
